Organism: Homo sapiens
Source: Enrichr library Rare Diseases AutoRIF Gene Lists
Set type: genes associated with a disease
Resource: https://amp.pharm.mssm.edu/geneshot/

Genes (36):
- ACE (angiotensin I converting enzyme)
- ADRB2 (adrenoceptor beta 2)
- APCS (amyloid P component, serum)
- ASL (argininosuccinate lyase)
- ATR (ATR checkpoint kinase)
- BAD (BCL2 associated agonist of cell death)
- BID (BH3 interacting domain death agonist)
- CAD (carbamoyl-phosphate synthetase 2, aspartate transcarbamylase, and dihydroorotase)
- COIL (coilin)
- FOS (Fos proto-oncogene, AP-1 transcription factor subunit)
- GEM (GTP binding protein overexpressed in skeletal muscle)
- GRN (granulin precursor)
- HCN4 (hyperpolarization activated cyclic nucleotide gated potassium channel 4)
- IDE (insulin degrading enzyme)
- IK (IK cytokine)
- KIT (KIT proto-oncogene, receptor tyrosine kinase)
- KY (kyphoscoliosis peptidase)
- MAL (mal, T cell differentiation protein (MAL blood group))
- MVP (major vault protein)
- NGF (nerve growth factor)
- NMS (neuromedin S)
- NODAL (nodal growth differentiation factor)
- PDF (peptide deformylase, mitochondrial)
- PNP (purine nucleoside phosphorylase)
- POLE (DNA polymerase epsilon, catalytic subunit)
- POLL (DNA polymerase lambda)
- PRX (periaxin)
- PTS (6-pyruvoyltetrahydropterin synthase)
- REN (renin)
- RHO (rhodopsin)
- RYR2 (ryanodine receptor 2)
- SAG (S-antigen visual arrestin)
- SCD (stearoyl-CoA desaturase)
- STS (steroid sulfatase)
- TRH (thyrotropin releasing hormone)
- TUB (TUB bipartite transcription factor)

Gene list: Inappropriate Sinus Tachycardia
